# Macrophage, White adipose tissue

Organism: Mus musculus
Source: CellMarker 2.0
Tissue: White adipose tissue
Condition: normal

Marker genes (3):
- Adgre1 (adhesion G protein-coupled receptor E1): reported as F4/80; experiment (PMID 22396205)
- Cd68 (CD68 antigen): experiment (PMID 18929539, 22396205)
- Itgam (integrin alpha M): experiment (PMID 22396205)

Cell Ontology: CL:0000235
Papers: SOCS-1 deficiency does not prevent diet-induced insulin resistance. Biochemical and biophysical research communications 2008 (PMID 18929539) | Stress augments insulin resistance and prothrombotic state: role of visceral adipose-derived monocyte chemoattractant protein-1. Diabetes 2012 (PMID 22396205)
